# Xrcc5 (X-ray repair complementing 5)

Organism: Mus musculus
Source: TFLink, small- and large-scale evidence

Targets (2):
Apaf1, Il2
